metanephric interstitial fibroblast development
Homo sapiens, Gene Ontology annotations

The process whose specific outcome is the progression of a metanephric interstitial fibroblast over time, from its formation to the mature structure.

Identifier: GO:0072259
Synonyms: metanephros interstitial cell development
Parent terms: is a renal interstitial fibroblast development; part of metanephric interstitial fibroblast differentiation
Aspect: biological process
Evidence codes: IEA electronic annotation; ISS sequence or structural similarity

Genes annotated directly (1):
- OSR1 (odd-skipped related transcription factor 1): involved in, ISS; IEA
